microRNA set: amylin receptor complex 2 (GO:0150057)
Species: Mus musculus
Database: miEAA, GO Annotations indirect mature

microRNAs (11):
mmu-miR-1187 mmu-miR-466a-5p mmu-miR-466b-5p mmu-miR-466c-5p mmu-miR-466d-5p mmu-miR-466e-5p mmu-miR-466i-5p mmu-miR-466k mmu-miR-466l-5p mmu-miR-466o-5p mmu-miR-466p-5p
